CLU (Homo sapiens): relations recorded in MSigDB transcription factor motif sets

CLU has its expression controlled by CEBPA; GATA1; LMO2; STAT5B.